PLXNA2 (Homo sapiens): relations recorded in MSigDB transcription factor motif sets

PLXNA2 has its expression controlled by DBP; ETS2; FOXA1; FOXF2; FOXO4; GATA4; GATA6; HSF1; MEIS1; NF1; NR1H4; PAX4; PDX1; PITX2; POU2F1; POU3F1; SREBF1; SRY; TCF3; VSX1.